protein binding (part 38 of 61)
Homo sapiens, Gene Ontology annotations

Binding to a protein.

Identifier: GO:0005515
Synonyms: protein amino acid binding
Parent terms: is a binding
Child terms with annotated genes: SNARE binding (98); opsonin binding (21); complement binding (25); farnesylated protein binding (1); G-protein alpha-subunit binding (31); fibronectin binding (29); p53 binding (71); opsin binding (5); dystroglycan binding (12); signaling receptor binding (1356); calmodulin binding (123); lamin binding (17); profilin binding (12); beta-catenin binding (105); cytoskeletal protein binding (962); transcription factor binding (592); Wnt-protein binding (31); growth factor binding (128); enzyme binding (2112); protein domain specific binding (603); cytokine binding (142); clathrin binding (47); cyclin binding (32); hemoglobin binding (9); GTP-dependent protein binding (24); beta-2-microglobulin binding (11); kininogen binding (2); heat shock protein binding (133); translation initiation factor binding (33); G-protein beta-subunit binding (24); G-protein gamma-subunit binding (2); haptoglobin binding (2); ubiquitin-like protein binding (112); copper-dependent protein binding (2); GTPase activating protein binding (12); apolipoprotein binding (18); very-low-density lipoprotein particle binding (5); inhibin binding (4); nodal binding (6); co-receptor binding (13); histone binding (172); identical protein binding (2226); X11-like protein binding (1); ATP-dependent protein binding (7); SMC family protein binding (1); laminin binding (25); proteoglycan binding (40); angiostatin binding (4); phosphatidylinositol 3-kinase binding (27); insulin binding (5); insulin receptor substrate binding (13); transmembrane transporter binding (148); S100 protein binding (14); alpha-catenin binding (11); gamma-catenin binding (12); dynein light chain binding (9); dynein heavy chain binding (14); dynein intermediate chain binding (37); TRAIL binding (5); SMAD binding (79)
Aspect: molecular function
Further genes annotated only to more specific terms: 1014
Evidence codes: IDA direct assay; IMP mutant phenotype; IPI physical interaction; ISS sequence or structural similarity; TAS traceable author statement

Genes annotated directly, continued:
- KRTAP5-2: enables, IPI with LCE2B PMID:32296183; IPI with DLGAP3 PMID:32296183; IPI with MT1B PMID:32296183; IPI with TACSTD2 PMID:32296183; 41 more
- RBM24: enables, IPI with EIF4E PMID:29358667; IPI with DAZAP2 PMID:32296183; IPI with POU2AF1 PMID:32296183; IPI with RBPMS PMID:32296183; 1 more
- ARPC5: enables, IPI with ARPC4 PMID:11162547
- MAFK: enables, IPI with NFE2L2 PMID:21988832; IPI with NFE2L2 PMID:32296183; IPI with BACH2 PMID:32296183; IPI with NFE2L2 PMID:32911434; 4 more
- CPB1 (carboxypeptidase B1): enables, IPI with APP PMID:32814053
- MTMR4: enables, IPI with SMAD3 PMID:20061380; IPI with SMAD2 PMID:20061380
- MPDU1: enables, IPI with UniProtKB:P0C045 PMID:16237761; IPI with MANBAL PMID:32296183
- AQP7: enables, IPI with PLIN1 PMID:27832861
- BCKDK: enables, IPI with UniProtKB:Q9WMX2-PRO_0000037548 PMID:18985028; IPI with STAT3 PMID:21988832; IPI with METTL21C PMID:28514442; IPI with SPTA1 PMID:32296183; 2 more
- HAUS5: enables, IPI with HAUS6 PMID:19369198; IPI with HAUS6 PMID:20360068; IPI with EML3 PMID:30723163; IPI with HAUS6 PMID:33961781
- TMEM132E-DT: enables, IPI with TXNDC9 PMID:28514442; IPI with TXNDC9 PMID:33961781
- SPMIP8: enables, IPI with HSPA5 PMID:33961781
- TRIM60: enables, IPI with LNX1 PMID:32296183
- RAB18: enables, IPI with UniProtKB:Q99IB8-PRO_0000045602 (occurs in lipid droplet; occurs in host cell endoplasmic reticulum) PMID:23935497; IPI with RAB3GAP1 PMID:24891604; IPI with RAB3GAP2 PMID:24891604; IPI with TAX1BP1 PMID:25416956; 9 more
- KLC1: enables, IPI with MAPK8IP1 PMID:11238452; IPI with TOR1A PMID:14970196; IPI with UniProtKB:Q8ZMM8 PMID:16938850; IPI with CLSTN1 PMID:17332754; 12 more
- ACOT13: enables, IPI with MYDGF PMID:32296183; IPI with NTAQ1 PMID:32296183; IPI with SPG21 PMID:32296183; IPI with YWHAG PMID:32814053; 3 more
- RPL12: enables, IPI with CANX PMID:22314232; IPI with OR10G4 PMID:32296183
- IBSP: enables, IPI with ITGB3, ITGAV PMID:10747989; IPI with FXYD3 PMID:32296183; IPI with FAM9B PMID:32296183
- SLITRK1: enables, IPI with YWHAQ, YWHAB, SFN, YWHAG PMID:19640509; IPI with UBQLN2 PMID:32296183
- PLD1: enables, IPI with CFL1 PMID:17853892; IPI with RHEB PMID:18550814; IPI with FANCG PMID:32814053; IPI with APP PMID:32814053; 8 more
- CDA: enables, IPI with SDCBP PMID:25416956; IPI with ZBTB24 PMID:25416956; IPI with PSMA1 PMID:25416956; IPI with PTGER3 PMID:25416956; 20 more
- INPP5J: enables, IPI with TRIM27 PMID:25416956; IPI with GOLGA2 PMID:25416956; IPI with EPS8 PMID:25416956; IPI with DNAJA3 PMID:25416956; 16 more
- IRF8: enables, IPI with IRF6 PMID:21903422; IPI with OPTN PMID:32814053; IPI with SPI1 PMID:33951726
- BAP1: enables, IPI with BRCA1 PMID:19117993; IPI with BARD1 PMID:19117993; IPI with HCFC1 PMID:19188440; IPI with HCFC1 PMID:19615732; 15 more
- TBC1D1: enables, IPI with GABARAPL1 PMID:22354992; IPI with MAP1LC3A PMID:22354992; IPI with UniProtKB:Q8K3G9 PMID:24879834; IPI with APPL2 PMID:24879834; 24 more
- MET: enables, IPI with GLMN PMID:11571281; IPI with ESM1 PMID:11590178; IPI with PTPRJ PMID:12475979; IPI with HGF PMID:15167892; 80 more
- COLEC10: enables, IPI with COLEC11 PMID:24174618
- TMEM229B: enables, IPI with TSNARE1 PMID:32296183; IPI with NEMP1 PMID:32296183; IPI with MGST3 PMID:32296183; IPI with TMPRSS2 PMID:32296183; 38 more
- AK4: enables, IPI with SLC25A5 PMID:19130895
- KRTAP4-5: enables, IPI with POTEB3 PMID:32296183; IPI with CYSRT1 PMID:32296183; IPI with LCE2B PMID:32296183; IPI with TSPAN4 PMID:32296183; 57 more
- HTRA3: enables, IPI with MYH9 PMID:22229724; IPI with HTRA4 PMID:25002585; IPI with UniProtKB:P02666 PMID:26110759; IPI with XIAP (occurs in cytoplasm) PMID:28642151; 11 more
- COMMD2: enables, IPI with COMMD1 PMID:15799966; IPI with CUL3 PMID:21778237; IPI with CUL4B PMID:21778237; IPI with CUL7 PMID:21778237; 28 more
- IFNG: enables, IPI with IFNGR1 PMID:11250200; IPI with UniProtKB:Q66793 PMID:18252829; IPI with IFNGR1 PMID:28514442; IPI with IFNGR1 PMID:32822567; 3 more
- SPACA9: enables, IPI with EXOC5 PMID:25416956; IPI with KRTAP10-5 PMID:25416956; IPI with KRTAP10-7 PMID:25416956; IPI with KRTAP10-8 PMID:25416956; 3 more
- PEX16: enables, IPI with PEX19 PMID:12096124; IPI with PEX19 PMID:14709540; IPI with PEX19 PMID:15713480; IPI with PEX3 PMID:16280322; 33 more
- CCDC85B: enables, IPI with KRT6A PMID:16189514; IPI with KRT17 PMID:16189514; IPI with PKN1 PMID:16189514; IPI with KANSL1 PMID:16189514; 14 more
- CDH23: enables, IPI with UniProtKB:Q9ES64 PMID:12485990; IPI with USH1C PMID:22879593
- RTP2: enables, IPI with KASH5 PMID:25416956; IPI with ELOVL7 PMID:32296183; IPI with GET1 PMID:32296183; IPI with NEMP1 PMID:32296183; 67 more
- LCN9: enables, IPI with LYSMD2 PMID:32296183
- VPS33B: enables, IPI with VIPAS39 (occurs in perinuclear region of cytoplasm) PMID:16189514; IPI with UniProtKB:P9WIA1 PMID:18474358; IPI with VIPAS39 PMID:19109425; IPI with VIPAS39 (occurs in perinuclear region of cytoplasm) PMID:19109425; 18 more
- PAFAH1B1: enables, IPI with NDEL1 PMID:10931877; IPI with UniProtKB:O35685 PMID:11163258; IPI with UniProtKB:Q9CZA6 PMID:11163258; IPI with CLIP1 PMID:11940666; 17 more
- SPMAP2: enables, IPI with MDFI PMID:16189514; IPI with MDFI PMID:19060904; IPI with FHL3 PMID:31515488; IPI with FHL3 PMID:32296183; 4 more
- TROAP: enables, IPI with ERBB4 PMID:17360433; IPI with TRIM23 PMID:19060904; IPI with MAPRE3 PMID:21516116; IPI with DYRK1A PMID:23602568; 24 more
- DGCR8: enables, IPI with DROSHA PMID:15574589; IPI with DROSHA PMID:19626115; IPI with DROSHA PMID:22222205; IPI with DROSHA PMID:22796965; 10 more
- SPIN1: enables, IPI with TCF7L2 PMID:24589551; IPI with HSPB1 PMID:25277244; IPI with SPINDOC PMID:29061846
- SAFB2: enables, IPI with SORBS3 (occurs in focal adhesion) PMID:12660241; IPI with ESR1 PMID:12660241; IPI with SAFB PMID:12660241; IPI with MAP1LC3B PMID:20562859; 1 more
- RPA2 (replication protein A2): enables, IPI with RPA3 PMID:10449415; IPI with UNG PMID:10982866; IPI with XPA PMID:10982866; IPI with RPA3 PMID:10982866; 53 more
- RIOK1: enables, IPI with PRMT5 PMID:21081503; IPI with NUCLEOLIN PMID:21081503; IPI with CLNS1A PMID:21081503; IPI with PRMT5 PMID:25852190; 2 more
- DOCK6: enables, IPI with LRCH4 PMID:32203420
- TP53INP2: enables, IPI with GABARAP PMID:19056683; IPI with GABARAPL2 PMID:19056683; IPI with VMP1 PMID:19056683; IPI with MAP1LC3A PMID:19056683; 6 more
- TAAR8: enables, IPI with RAMP1 (occurs in plasma membrane) PMID:39083597; IPI with RAMP2 (occurs in plasma membrane) PMID:39083597
- MT-RNR1: enables, IPI with NFE2L2 (occurs in nucleus) PMID:29983246
- AP1S2 (adaptor related protein complex 1 subunit sigma 2): enables, IPI with AP1G1 PMID:25416956; IPI with AP1G1 PMID:26496610; IPI with AP1G1 PMID:28514442; IPI with AP1G1 PMID:29892012; 2 more
- PRRC2B: enables, IPI with EHMT2 PMID:16189514; IPI with ATXN1 PMID:16713569; IPI with UniProtKB:P09022 (occurs in nucleus) PMID:23088713; IPI with ATXN1 PMID:32814053; 1 more
- HBG2: enables, IPI with HBQ1 PMID:32296183; IPI with UniProtKB:P69905 PMID:32296183; IPI with HBM PMID:32296183; IPI with XPNPEP1 PMID:32296183
- TAF9: enables, IPI with RELA PMID:15489227; IPI with TAF6 PMID:15601843; IPI with TAF6 PMID:15899866; IPI with TAF5 PMID:15899866; 25 more
- LIPE: enables, IPI with CAVIN1 PMID:17026959; IPI with TSGA10IP PMID:32296183
- UQCRFS1: enables, IPI with LYRM7 PMID:23168492; IPI with LYRM7 (occurs in mitochondrial matrix; occurs in mitochondrion) PMID:27499296; IPI with LYRM7 (occurs in mitochondrial matrix; occurs in mitochondrion) PMID:28380382; IPI with LYRM7 (occurs in mitochondrial matrix; occurs in mitochondrion) PMID:33961781; 1 more
- ASTL (astacin like metalloendopeptidase): enables, IPI with CYSRT1 PMID:32296183
- RAB6A: enables, IPI with ERC1 PMID:12391317; IPI with VPS52 PMID:15878329; IPI with PMM1 PMID:16189514; IPI with OCRL PMID:16902405; 21 more
- MAPRE1: enables, IPI with DCTN2 PMID:10226031; IPI with APC2 PMID:10644998; IPI with CTNNB1 PMID:10773885; IPI with APC PMID:11943150; 97 more
- ZNF549: enables, IPI with EMD PMID:32296183
- VSIG4: enables, IPI with C3 PMID:16530040; IPI with VAMP5 PMID:32296183; IPI with JAGN1 PMID:32296183; IPI with FATE1 PMID:32296183
- ZNF219: enables, IPI with SNCA PMID:19549071; IPI with LMO1 PMID:25416956; IPI with TTC32 PMID:25416956; IPI with UBASH3A PMID:32296183; 5 more
- RPS6KA1: enables, IPI with CDKN1B PMID:19470470; IPI with VASP PMID:21423205; IPI with AKAP8 (occurs in cytoplasm) PMID:22130794; IPI with HSP90AB1 PMID:22939624; 81 more
- DUSP15: enables, IPI with NCK1 PMID:17474147; IPI with PLCG1 PMID:17474147
- MRPS22: enables, IPI with MRPS18B (occurs in nucleus) PMID:30021884; IPI with MRPS18B (occurs in nucleus) PMID:33961781
- MLANA: enables, IPI with PMEL PMID:15695812; IPI with GPR143 PMID:19717472; IPI with NEDD4 PMID:20491914; IPI with ITCH PMID:20491914; 3 more
- FAM110A: enables, IPI with NCK1 PMID:17474147; IPI with CSNK1E PMID:21900206; IPI with CSNK1E PMID:21988832; IPI with STX11 PMID:25416956; 59 more
- KRTAP23-1: enables, IPI with BHLHE40 PMID:25416956; IPI with RBPMS PMID:25416956; IPI with HOXA1 PMID:32296183; IPI with ACTMAP PMID:32296183; 2 more
- ARLN: enables, IPI with CCRL2 PMID:32296183; IPI with PTGES PMID:32296183; IPI with DEGS1 PMID:32296183; IPI with FFAR2 PMID:32296183; 55 more
- PRC1 (protein regulator of cytokinesis 1): enables, IPI with RACGAP1 PMID:14744859; IPI with TRIM37 PMID:16189514; IPI with KIF14 PMID:16431929; IPI with KIF20B PMID:17409436; 9 more
- TRMT10A: enables, IPI with TRIM7 PMID:32296183
- SREK1: enables, IPI with SRPK2 PMID:23602568; IPI with SRPK1 PMID:23602568; IPI with SRSF11 PMID:25416956; IPI with ARL6IP4 PMID:32296183; 9 more
- ZNF595: enables, IPI with KRTAP10-6 PMID:32296183
- TMTC4: enables, IPI with ATP2A2 PMID:30188326; IPI with CANX PMID:30188326
- FRMPD2: enables, IPI with ARVCF PMID:19706687; IPI with PKP4 PMID:19706687; IPI with CTNND2 PMID:19706687; IPI with PKN2 PMID:33961781; 397 more
- HECTD1: enables, IPI with IGSF1 PMID:12421765; IPI with SSH2 PMID:33961781
- DUOX2: enables, IPI with DUOXA1 PMID:19339556; IPI with DUOXA2 PMID:19339556; IPI with DUOXA2 PMID:25761904; IPI with DUOXA2 PMID:39126279
- CLCN5: enables, IPI with KIF3B (occurs in plasma membrane) PMID:19940036
- FTH1: enables, IPI with UniProtKB:P27958-PRO_0000037576 PMID:15607035; IPI with FTL PMID:16169070; IPI with FTL PMID:16189514; IPI with FXR2 PMID:16189514; 22 more
- KANSL1: enables, IPI with WDR5 PMID:15960975; IPI with KRT15 PMID:16189514; IPI with CALCOCO2 PMID:16189514; IPI with CCDC85B PMID:16189514; 40 more
- DCDC2: enables, IPI with UniProtKB:F1LQZ3 (occurs in hippocampal neuron) PMID:21698230; IPI with NIF3L1 PMID:25416956; IPI with MRFAP1 PMID:25416956; IPI with DVL1 PMID:25557784; 27 more
- LRP1B: enables, IPI with APP PMID:32814053; IPI with CHRNA4 PMID:32814053; IPI with PPP2R2A PMID:32814053
- SLC25A13: enables, IPI with SLC25A12 (occurs in mitochondrion) PMID:28514442; IPI with SLC25A12 (occurs in mitochondrion) PMID:33961781; IPI with SLC25A12 (occurs in mitochondrion) PMID:40355756
- CTSV: enables, IPI with SERPINB13 PMID:12809493; IPI with CST7 PMID:15752368; IPI with CTSL PMID:28514442; IPI with CTSL PMID:33961781; 1 more
- ARHGAP5: enables, IPI with UniProtKB:P61588 PMID:23622247; IPI with DOCK3 PMID:32203420
- PSG11: enables, IPI with RBPMS PMID:32296183
- TMEM154: enables, IPI with SMIM1 PMID:32296183; IPI with CYB561D2 PMID:32296183; IPI with GET3 PMID:32296183; IPI with SGTA PMID:32296183; 6 more
- ZNF124: enables, IPI with FSD2 PMID:25416956; IPI with CCNDBP1 PMID:25416956; IPI with TCF4 PMID:25416956; IPI with KRTAP5-9 PMID:25416956; 56 more
- UBE2D4: enables, IPI with RNF11 PMID:15231748; IPI with DTX2 PMID:16189514; IPI with RNF126 PMID:16189514; IPI with TRIM39 PMID:16189514; 72 more
- NFKBID: enables, IPI with UniProtKB:Q4VAX2 PMID:25416956; IPI with KRT40 PMID:25416956; IPI with C1orf94 PMID:25416956; IPI with TRIM9 PMID:25416956; 106 more
- CSF2: enables, IPI with CSF2RB PMID:18692472; IPI with MEOX2 PMID:25416956; IPI with MEOX2 PMID:25910212; IPI with A2M PMID:32814053; 2 more
- SNU13: enables, IPI with RAD17 PMID:10593953; IPI with PRPF31 PMID:17412961; IPI with NUFIP1 PMID:17636026; IPI with UniProtKB:P04591-PRO_0000038596 PMID:22190034; 3 more
- POLR2C: enables, IPI with ATF4 PMID:12860379
- CHRAC1: enables, IPI with POLE3 PMID:21516116; IPI with FAM9B PMID:25416956; IPI with POLE3 PMID:25416956; IPI with FAM9B PMID:31515488; 3 more
- EIF4A1 (eukaryotic translation initiation factor 4A1): enables, IPI with EIF4G2 PMID:16166382; IPI with EIF4G2 PMID:16932749; IPI with EIF4G1 PMID:16932749; IPI with RBM4 PMID:17284590; 21 more
- CENPX (centromere protein X): enables, IPI with CENPS PMID:20347429; IPI with CENPS PMID:22304917; IPI with CENPS PMID:23886707; IPI with REL PMID:25416956; 3 more
- NPR3: enables, IPI with NPPA, NPR3 PMID:16870210; IPI with NPPB, NPR3 PMID:16870210; IPI with NPR3, NPPC PMID:16870210
- NKX2-5: enables, IPI with GATA4 (occurs in nucleus) PMID:10075728; IPI with TBX5 PMID:11431700; IPI with TBX5 PMID:12499378; IPI with UniProtKB:Q71FD7 (occurs in nucleus; occurs in cytoplasm) PMID:14757752; 9 more
- MTRES1: enables, IPI with POLRMT PMID:31226201; IPI with MTRFR PMID:31396629; IPI with MTRFR PMID:33243891
- NDST1: enables, IPI with EXT2 PMID:18337501; IPI with EXT1 PMID:35137078; IPI with EXT2 PMID:35137078
- DDX17: enables, IPI with UniProtKB:Q9JKL7 PMID:14559993; IPI with HDAC1 (occurs in nucleus) PMID:15298701; IPI with TP53 PMID:15660129; IPI with SF1 PMID:16189514; 33 more
- RHO: enables, IPI with DNAJB2 PMID:12754272; IPI with ZFYVE9 PMID:17693260; IPI with EDEM1 PMID:19934218; IPI with CD79A PMID:32296183
- SLC10A1: enables, IPI with TMEM120B PMID:32296183; IPI with UniProtKB:A5PKU2 PMID:32296183; IPI with MYADML2 PMID:32296183; IPI with PEDS1-UBE2V1 PMID:32296183; 84 more
- TMEM40: enables, IPI with CFTR PMID:26618866; IPI with CFTR PMID:35156780
- DNAJC13: enables, IPI with WASHC1 PMID:24643499; IPI with WASHC5 PMID:24643499; IPI with WASHC2C PMID:24643499; IPI with SCAMP1 PMID:28514442; 1 more
- SZT2: enables, IPI with CRX PMID:25416956; IPI with TCF4 PMID:25416956; IPI with REL PMID:25416956; IPI with NPRL3 PMID:28199315; 3 more
- CENPE: enables, IPI with NUF2 (occurs in kinetochore) PMID:17535814; IPI with TRAPPC2 PMID:25918224; IPI with TRAPPC12 PMID:25918224; IPI with MAD1L1 PMID:26258632; 3 more
- AMBN: enables, IPI with FAM20C PMID:25789606; IPI with UBQLN2 PMID:32296183; IPI with KLF11 PMID:32814053; IPI with DNAJB6 PMID:32814053; 5 more
- VPS11: enables, IPI with STX7 PMID:11382755; IPI with UniProtKB:Q63615 PMID:11382755; IPI with VPS16 PMID:11382755; IPI with VPS18 PMID:11382755; 45 more
- KRTAP4-11: enables, IPI with HOXA1 PMID:21653829; IPI with PLSCR1 PMID:25416956; IPI with SPRY2 PMID:25416956; IPI with GLRX3 PMID:25416956; 77 more
- GRP: enables, IPI with ALX1 PMID:32296183
- MYO6: enables, IPI with TFAP2A PMID:11447109; IPI with UniProtKB:P98078 PMID:11967127; IPI with DAB2 (occurs in clathrin-coated vesicle) PMID:11967127; IPI with CFTR PMID:15247260; 13 more
- HVCN1: enables, IPI with KLK6 PMID:32814053
- CLDN11: enables, IPI with OCLN PMID:20375010; IPI with SHISA3 PMID:32296183; IPI with SPINT1 PMID:32296183; IPI with TNFSF14 PMID:32296183; 9 more
- NHLRC2: enables, IPI with CEP76 PMID:25416956; IPI with CEP76 PMID:32296183; IPI with TEKT5 PMID:32296183; IPI with KIF1B PMID:32814053; 3 more
- SYMPK: enables, IPI with HSF1 PMID:14707147; IPI with CPSF2 PMID:18288197; IPI with CPSF2 PMID:18688255; IPI with CPSF3 PMID:18688255; 18 more
- SH3BGRL3: enables, IPI with DDIT4L PMID:32296183
- TBC1D16: enables, IPI with GABARAPL1 PMID:22354992; IPI with MAP1LC3A PMID:22354992
- RPS15A: enables, IPI with UniProtKB:P19712-PRO_0000038050 PMID:24965446; IPI with UniProtKB:A0A6Q8PF08 PMID:32814053; IPI with KIF1B PMID:32814053; IPI with WFS1 PMID:32814053; 6 more
- SIK2: enables, IPI with VCP PMID:16306228; IPI with CEP250 (occurs in centrosome) PMID:20708153; IPI with GABARAPL2 PMID:25416956; IPI with PIK3R1 PMID:27478041; 1 more
- ELK1: enables, IPI with MAPK3 PMID:16291755; IPI with SUMO1 PMID:17036045; IPI with UBE2I PMID:17036045; IPI with MAD2L2 PMID:17296730; 8 more
- COPS8: enables, IPI with COPS3 PMID:20399188; IPI with GPS1 PMID:25043011; IPI with COPS3 PMID:25043011; IPI with USHBP1 PMID:25416956; 6 more
- KCTD8: enables, IPI with HNRNPK PMID:32296183; IPI with YWHAE PMID:36931259
- FGR: enables, IPI with ERBB2 PMID:16273093; IPI with HSP90AB1 PMID:22939624; IPI with EGFR PMID:24658140; IPI with MET PMID:24728074; 5 more
- PNRC2: enables, IPI with UPF1 PMID:19150429; IPI with DCP1A PMID:19150429; IPI with DCP1A PMID:23085078; IPI with DCP1A PMID:24510189; 8 more
- NLRC3: enables, IPI with STING1 PMID:24560620; IPI with TBK1 PMID:24560620; IPI with PYCARD PMID:25277106
- MYRIP: enables, IPI with MYO7A PMID:11964381; IPI with UniProtKB:Q9ERI2 PMID:11964381; IPI with UniProtKB:P12367 PMID:17827149; IPI with C1orf216 PMID:25416956; 4 more
- H2BC17: enables, IPI with PCDHB12 PMID:32296183
- PPP1R18: enables, IPI with TRIM27 PMID:21516116; IPI with PPP1CA PMID:22321011; IPI with KRT13 PMID:25416956; IPI with FSD2 PMID:25416956; 97 more
- OR5AS1: enables, IPI with UBTFL1 PMID:32296183
- DKC1: enables, IPI with NAF1 PMID:16601202; IPI with NAF1 (occurs in nucleus) PMID:16601202; IPI with NAF1 PMID:16618814; IPI with NAF1 (occurs in nucleus) PMID:16618814; 19 more
- ACY1: enables, IPI with TERF1 PMID:21044950; IPI with NUDT1 PMID:28514442; IPI with NUDT1 PMID:31515488; IPI with TLX3 PMID:32296183; 9 more
- SACM1L: enables, IPI with COPG1 PMID:14527956; IPI with VAPB PMID:30659099; IPI with PLEKHA3 PMID:30659099; IPI with VAPA PMID:30659099; 33 more
- B3GAT1: enables, IPI with CMTM7 PMID:32296183
- TAS1R3: enables, IPI with TAS1R2 PMID:40555359
- CKS2: enables, IPI with CDK2 PMID:2227411; IPI with CDK3 PMID:28514442; IPI with CDK3 PMID:32296183; IPI with CDK3 PMID:33961781
- TMEM134: enables, IPI with UniProtKB:Q81871 PMID:27899274
- EFCAB11: enables, IPI with AKR1B1 PMID:32296183; IPI with MSRA PMID:32296183
- RMND5A: enables, IPI with ARMC8 PMID:17467196; IPI with MEOX2 PMID:25416956; IPI with GID8 PMID:27173435; IPI with GID8 PMID:28514442; 7 more
- TLE2: enables, IPI with DDB1 PMID:17041588
- KHDRBS1: enables, IPI with KHDRBS3 PMID:10332027; IPI with UniProtKB:P0DJD4 PMID:10332027; IPI with RBMX PMID:10332027; IPI with HNRNPK PMID:10332027; 56 more
- PPP6R3: enables, IPI with PPP6C PMID:18186651; IPI with ANKRD28 PMID:18186651; IPI with TERF2IP PMID:21044950; IPI with PPP6C PMID:21187329; 5 more
- ATP6V1A: enables, IPI with WFS1 PMID:23035048; IPI with UniProtKB:P0DOF2 PMID:33208464
- ULK2: enables, IPI with ATG13 PMID:18936157
- GTF2H4: enables, IPI with ERCC3 PMID:17466626; IPI with GTF2H5 PMID:19172752; IPI with GTF2H5 PMID:26496610; IPI with GTF2H5 PMID:28514442; 8 more
- FDX2 (ferredoxin 2): enables, IPI with LHX4 PMID:25416956; IPI with NFS1 PMID:28001042; IPI with UniProtKB:Q6FHY5 PMID:32296183
- RFXANK: enables, IPI with RFXAP PMID:10938133; IPI with RFX5 PMID:10938133; IPI with RFX5 PMID:20211142; IPI with RFXAP PMID:25752541; 9 more
- RASL11B: enables, IPI with GEMIN6 PMID:32296183; IPI with MAGI1 PMID:32296183; IPI with GRID2IP PMID:36115835; IPI with MPDZ PMID:36115835; 19 more
- RC3H1: enables, IPI with AGO2 PMID:25697406; IPI with CEP135 PMID:35709258
- MLH3: enables, IPI with MLH1 PMID:11292842; IPI with FAN1 PMID:20603073; IPI with MLH1 PMID:27229929; IPI with UniProtKB:G5E9A7 PMID:32814053; 3 more
- GALNT6: enables, IPI with RMND1 PMID:28514442; IPI with PEX1 PMID:32814053; IPI with KIF1B PMID:32814053; IPI with WFS1 PMID:32814053; 1 more
- PLSCR1: enables, IPI with GLRX3 PMID:16189514; IPI with EWSR1 PMID:16189514; IPI with DAZAP2 PMID:16189514; IPI with CPSF6 PMID:16189514; 57 more
- SAMD4A: enables, IPI with SFN PMID:15778465; IPI with GOLGA2 PMID:25416956; IPI with NUTM1 PMID:25416956; IPI with YWHAG PMID:28514442; 15 more
- PABPC5: enables, IPI with PAIP2 PMID:32296183; IPI with PAIP2 PMID:33961781
- UPF1: enables, IPI with UPF3B PMID:11163187; IPI with UPF3A PMID:11163187; IPI with UPF2 PMID:11163187; IPI with SMG1 PMID:11544179; 78 more
- ARB2A: enables, IPI with MESD PMID:32296183
- PLAU: enables, IPI with SERPINA5 PMID:10340997; IPI with SERPINA5 PMID:14696115; IPI with PLAUR PMID:18376415; IPI with SERPINE1 PMID:22449964; 8 more
- NOP10: enables, IPI with NAF1 PMID:16601202; IPI with HMBOX1 (part of telomerase activity; part of telomere maintenance via telomerase) PMID:23685356; IPI with NHP2 (occurs in nucleus) PMID:25416956; IPI with NHP2 (occurs in nucleus) PMID:25910212; 6 more
- TMEM200A: enables, IPI with EMD PMID:32296183; IPI with UNC119 PMID:32296183; IPI with BCL2L10 PMID:32296183
- PCSK5: enables, IPI with STK16 PMID:25416956; IPI with GLRX3 PMID:25416956; IPI with KRTAP5-9 PMID:25416956; IPI with MEOX2 PMID:25416956; 59 more
- LONP1: enables, IPI with TWNK PMID:14739292; IPI with UniProtKB:P02666 PMID:24520911; IPI with ACSF3 PMID:33961781; IPI with ACSF3 PMID:40205054
- RETREG3: enables, IPI with ABHD16A PMID:25416956; IPI with ARL6IP1 PMID:25416956; IPI with GABARAPL1 PMID:25416956; IPI with MAP1LC3A PMID:25416956; 119 more
- SIK3: enables, IPI with YWHAZ PMID:16306228; IPI with TRAF1 PMID:25416956; IPI with TRIP6 PMID:25416956; IPI with RICTOR, RPTOR, DEPTOR, MLST8 PMID:30232230; 3 more
- RRAGC: enables, IPI with RRAGB PMID:11073942; IPI with RRAGA PMID:11073942; IPI with NOL8 PMID:14660641; IPI with RRAGA PMID:16189514; 31 more
- RNF216: enables, IPI with UniProtKB:P12504 PMID:12600646; IPI with UniProtKB:P12504 PMID:15367624; IPI with TRAF3 PMID:19893624; IPI with UBE2L6 PMID:32296183; 14 more
- NOVA1: enables, IPI with GABRG2 PMID:27733149; IPI with HTR6 (occurs in cytoplasm) PMID:30853821
- FAM167B: enables, IPI with GRID2IP PMID:36115835; IPI with MPDZ PMID:36115835; IPI with DLG4 PMID:36115835; IPI with APBA1 PMID:36115835; 16 more
- SPON2: enables, IPI with KRT31 PMID:25416956; IPI with KRT31 PMID:32296183; IPI with PLEKHF2 PMID:32296183; IPI with ATN1 PMID:32814053; 1 more
- ALMS1: enables, IPI with DISC1 PMID:31413325; IPI with DISC1 PMID:33961781
- SBF2: enables, IPI with MTMR2 PMID:15998640; IPI with RBPMS PMID:25416956; IPI with FHL3 PMID:32296183
- NR3C1: enables, IPI with NRIP1 PMID:10364267; IPI with NRIP1 PMID:11266503; IPI with STAT5B PMID:12552091; IPI with NRIP1 PMID:12773562; 33 more
- POLE2: enables, IPI with POLE (occurs in epsilon DNA polymerase complex) PMID:10801849; IPI with TRIM27 PMID:25416956; IPI with AGFG1 PMID:25416956; IPI with REL PMID:25416956; 17 more
- CMTM8: enables, IPI with KRTAP1-3 PMID:32296183; IPI with TMEM14B PMID:32296183
- UBE2U: enables, IPI with TRIM32 PMID:19549727; IPI with GOLGA2 PMID:21516116; IPI with GOLGA2 PMID:25416956; IPI with TRIM32 PMID:25416956; 2 more
- SPATA7: enables, IPI with RPGRIP1 PMID:25398945
- HADHB (hydroxyacyl-CoA dehydrogenase trifunctional multienzyme complex subunit beta): enables, IPI with GABARAPL1 PMID:20562859; IPI with UniProtKB:Q8CBB9 PMID:21527675; IPI with RSAD2 PMID:21527675; IPI with HADHA PMID:28514442; 5 more
- ACTB: enables, IPI with HNRNPC PMID:11687588; IPI with DHX9 PMID:11687588; IPI with XPO6 PMID:14592989; IPI with HSPA8 PMID:15047060; 86 more
- BCL2L13: enables, IPI with GABARAPL2 PMID:16189514; IPI with UniProtKB:Q5ZSD5 PMID:17360363; IPI with UniProtKB:B2R9H7 PMID:25416956; IPI with VAMP4 PMID:25416956; 58 more
- HSPB7: enables, IPI with HSPB8 PMID:14594798; IPI with HSPB8 PMID:16189514; IPI with TCF4 PMID:25416956; IPI with FLNA PMID:25416956; 25 more
- ZDHHC16: enables, IPI with ZDHHC6 PMID:28826475; IPI with YIF1A PMID:32296183; IPI with TMED8 PMID:32296183
- CALHM3: enables, IPI with DLG1 PMID:30126976
- PLEKHG5: enables, IPI with AHCYL1 PMID:32296183; IPI with RND3 PMID:32296183; IPI with RHOH PMID:32296183
- CHTF8: enables, IPI with IL36A PMID:28514442; IPI with IL36A PMID:33961781; IPI with IL36A PMID:40205054
- DYDC1: enables, IPI with NME5 PMID:16189514; IPI with USHBP1 PMID:16189514; IPI with DPY30 PMID:16189514; IPI with PIK3R2 PMID:25416956; 37 more
- MTERF2: enables, IPI with STX6 PMID:32296183; IPI with APOD PMID:32296183; IPI with SACM1L PMID:32296183
- GRHPR: enables, IPI with SLC23A1 (occurs in intracellular organelle) PMID:23599041
- GPR119: enables, IPI with ASPH PMID:32296183
- MTM1: enables, IPI with MTMR12 PMID:12847286; IPI with DES (occurs in Z disc; occurs in sarcolemma) PMID:21135508; IPI with UniProtKB:P31001 (occurs in intermediate filament) PMID:21135508; IPI with BIN1 PMID:23917616; 2 more
- FBLN1: enables, IPI with APP PMID:11238726; IPI with UniProtKB:P03126 PMID:12200142; IPI with UniProtKB:P06463 PMID:12200142; IPI with UniProtKB:P06931 PMID:12200142; 28 more
- RBBP6: enables, IPI with SRSF7 (occurs in nucleus) PMID:18624398; IPI with YBX1 PMID:18851979; IPI with ZBTB38 PMID:24726359; IPI with WFS1 PMID:32814053; 2 more
- PTCD2: enables, IPI with MID1 PMID:32296183; IPI with TRIM32 PMID:32296183; IPI with USP49 PMID:32296183; IPI with MID2 PMID:32296183
- RIT1: enables, IPI with RLF PMID:10545207; IPI with CDC42 PMID:29734338; IPI with RAC1 PMID:29734338; IPI with PAK1 PMID:29734338; 1 more
- TNRC6A: enables, IPI with AGO4 PMID:19167051; IPI with AGO3 (occurs in P-body) PMID:19324964; IPI with AGO4 PMID:19324964; IPI with AGO2 (occurs in zonula adherens; occurs in P-body) PMID:19324964; 51 more
- SPATA2: enables, IPI with CYLD PMID:19615732; IPI with CYLD PMID:24981860; IPI with TRIM27 PMID:25416956; IPI with GOLGA2 PMID:25416956; 24 more
- NPL: enables, IPI with NTAQ1 PMID:25416956
- TAF7: enables, IPI with UniProtKB:Q80UV9-1 PMID:16407123; IPI with UNG PMID:32814053; IPI with TFF2 PMID:32814053; IPI with PABIR3 PMID:32814053; 1 more
- CCL7: enables, IPI with UBQLN1 PMID:25416956; IPI with UniProtKB:Q2F862 PMID:26095031; IPI with TNFAIP6 PMID:27044744; IPI with UBQLN2 PMID:32296183
- NDUFAB1: enables, IPI with AMBP PMID:23157686; IPI with ETFRF1 PMID:27499296; IPI with MIEF1 PMID:28892042; IPI with SLIRP PMID:28892042; 31 more
- ACBD5: enables, IPI with STX1B PMID:32296183; IPI with GRM2 PMID:32296183; IPI with TMEM229B PMID:32296183; IPI with SLC38A7 PMID:32296183
- TEAD3: enables, IPI with WWTR1 PMID:16189514; IPI with YAP1 PMID:18579750; IPI with WWTR1 PMID:19324877; IPI with VGLL1 PMID:20211142; 8 more
- LAMA1: enables, IPI with UniProtKB:P9WK17 PMID:16677310; IPI with UniProtKB:Q8BDF8 PMID:17166913
- MAFF: enables, IPI with BACH1 PMID:23661758; IPI with MAFG PMID:23661758; IPI with ATF3 PMID:23661758; IPI with NFE2L1 PMID:23661758; 19 more
- AGA: enables, IPI with KRTAP1-3 PMID:32296183; IPI with KIF1B PMID:32814053; IPI with WFS1 PMID:32814053; IPI with NEFL PMID:32814053
- PSMG1: enables, IPI with PSMA7 PMID:16251969; IPI with PSMA5 PMID:16251969; IPI with PSMG2 PMID:16251969; IPI with RHBDF1 PMID:26109405; 6 more
- ADCY4: enables, IPI with AKAP5 PMID:17081159; IPI with AKAP12 PMID:17081159; IPI with TRIM54 PMID:25416956; IPI with PPARG PMID:32296183; 3 more
- CDH1: enables, IPI with ARVCF PMID:10725230; IPI with CTNND1 PMID:10725230; IPI with CTNNB1 PMID:10725230; IPI with FGFR1 PMID:11401320; 73 more
- PCF11: enables, IPI with CLP1 PMID:33961781; IPI with CLP1 PMID:35177536
- LMBR1: enables, IPI with LEPROTL1 PMID:32296183
- IFNW1: enables, IPI with ISG15 PMID:28514442; IPI with ISG15 PMID:33961781
- FCHO2: enables, IPI with EPS15 PMID:19380743; IPI with EPS15 PMID:21762413; IPI with UniProtKB:P98078 PMID:22323290; IPI with EPS15 PMID:35271311
- SMCP: enables, IPI with KRTAP4-12 PMID:16189514; IPI with TCF4 PMID:25416956; IPI with KRTAP5-9 PMID:25416956; IPI with KRTAP10-5 PMID:25416956; 78 more
- RMND5B: enables, IPI with TARDBP PMID:32814053; IPI with SPRED1 PMID:32814053
- PROCA1: enables, IPI with HIP1 PMID:32814053; IPI with LAMP2 PMID:32814053; IPI with CASP6 PMID:32814053
- SART1: enables, IPI with UBL5 PMID:15620657; IPI with PRPF3 PMID:16723661; IPI with SNRNP200 PMID:16723661; IPI with PRPF6 PMID:16723661; 15 more
- ADAT2: enables, IPI with NAV2 PMID:25416956; IPI with SGTB PMID:32296183; IPI with SMARCD1 PMID:32296183; IPI with SPRED1 PMID:32814053; 1 more
- EFNA1: enables, IPI with EPHA2 PMID:19525919; IPI with EPHA2 PMID:19573808; IPI with EPHA4 PMID:19836338; IPI with EPHA4 PMID:19875447; 2 more
- SOST: enables, IPI with LRP5 PMID:15908424; IPI with LRP6 PMID:15908424; IPI with LRP4 PMID:21471202; IPI with LRP5 PMID:21471202; 10 more
- ERAL1: enables, IPI with CEP44 PMID:25416956; IPI with SSX2IP PMID:32296183; IPI with TOR1A PMID:32814053; IPI with A2M PMID:32814053; 1 more
- GRK3: enables, IPI with GRK2 PMID:23455922; IPI with GRK2 PMID:28514442; IPI with GRK2 PMID:33961781
- REN: enables, IPI with AGT PMID:20927107
- KRT8: enables, IPI with KRT18 (occurs in nucleus; occurs in cytoplasm) PMID:10852826; IPI with PKP1 PMID:10852826; IPI with KRT18 PMID:10954706; IPI with KRT18 (occurs in nucleus; occurs in cytoplasm) PMID:10954706; 48 more
- LPCAT2 (lysophosphatidylcholine acyltransferase 2): enables, IPI with KCNJ6 PMID:32296183; IPI with EBP PMID:32296183; IPI with SLC71A2 PMID:32296183; IPI with HSD17B13 PMID:32296183; 3 more
- SP100: enables, IPI with UBE2I PMID:11313457; IPI with NBN PMID:12470659; IPI with ETS1 PMID:15247905; IPI with UniProtKB:Q8AZK7 PMID:16177824; 44 more
- SNRPD3 (small nuclear ribonucleoprotein D3 polypeptide): enables, IPI with UniProtKB:Q16637 PMID:10500148; IPI with GEMIN5 PMID:11714716; IPI with GEMIN6 PMID:11748230; IPI with GEMIN7 PMID:12065586; 29 more
- DHTKD1: enables, IPI with PGLYRP3 PMID:28514442; IPI with BMAL1 PMID:32296183; IPI with PGLYRP3 PMID:33961781
- ASF1B: enables, IPI with HIRA PMID:16980972; IPI with CHAF1B PMID:16980972; IPI with CDAN1 PMID:22407294; IPI with UniProtKB:P84243 PMID:23075851; 9 more
- CHST15: enables, IPI with CANX PMID:26496610; IPI with CANX PMID:28514442; IPI with UniProtKB:Q6FHY5 PMID:32296183; IPI with CANX PMID:33961781
- FBXO21: enables, IPI with SKP1 PMID:26085330; IPI with EID1 (occurs in cytoplasm) PMID:26085330; IPI with SKP1 PMID:27705803; IPI with SKP1 PMID:33961781; 2 more
- BARX2: enables, IPI with FHL3 PMID:32296183; IPI with FHL2 PMID:32296183
- NR1I2: enables, IPI with NCOA1 PMID:12578355; IPI with TADA3 PMID:20413580; IPI with HSP90AB1 PMID:22939624; IPI with NCOA1 PMID:23602807
- ZFP69B: enables, IPI with KRT40 PMID:25416956; IPI with PRPF31 PMID:32296183
- SCAMP5: enables, IPI with SLC9A7 PMID:15840657; IPI with SYT1 PMID:19234194; IPI with UniProtKB:P46096 PMID:19234194; IPI with UniProtKB:P46097 PMID:19234194; 19 more
- CEP95: enables, IPI with LSM3 PMID:15231747; IPI with YWHAG PMID:20936779; IPI with YWHAE PMID:20936779; IPI with MTUS2 PMID:25416956; 22 more
- SLC44A3: enables, IPI with FHL3 PMID:25416956; IPI with IMPA2 PMID:32296183; IPI with ABHD5 PMID:32296183
- AUP1: enables, IPI with UBE2G2 PMID:22119785; IPI with OPRM1 PMID:23840749; IPI with UniProtKB:P29991-PRO_0000037944 PMID:29902443; IPI with UBE2G2 PMID:32296183
